Organism: Caenorhabditis elegans
Source: Gene Ontology annotations
Aspect: biological process
Evidence codes: IBA biological aspect of ancestor; IDA direct assay; IGI genetic interaction; IMP mutant phenotype

Genes annotated directly (14):
- odr-10 (Serpentine receptor class r-10): involved in, IDA PMID:9342380; IBA
- odr-4 (Odorant response abnormal protein 4): involved in, IMP (occurs in AWC) PMID:8348618
- dgk-3 (putative diacylglycerol kinase 3): involved in, IMP PMID:16418272
- dyf-2 (WD repeat-containing protein dyf-2): involved in, IMP PMID:16957054
- ceh-37 (Homeobox domain-containing protein;Homeobox protein ceh-37): involved in, IMP PMID:14536063
- odr-3 (Guanine nucleotide-binding protein alpha-17 subunit): involved in, IGI with tax-6 PMID:11879652; IMP PMID:11879652; IMP (occurs in AWC) PMID:8348618
- vdac-1 (putative voltage-dependent anion-selective channel): acts upstream of or within positive effect, IMP PMID:26223767
- tbx-2 (T-box protein 2): involved in, IMP PMID:14750151
- gcy-28 (Receptor-type guanylate cyclase gcy-28): involved in, IMP PMID:18817734
- grk-2 (G protein-coupled receptor kinase 2): involved in, IMP PMID:15157420
- tax-4 (Cyclic nucleotide-gated channel): involved in, IGI with tax-6 PMID:11879652; IMP PMID:11879652
- tax-6 (Serine/threonine-protein phosphatase 2B catalytic subunit): involved in, IGI with odr-3 PMID:11879652; IGI with tax-4 PMID:11879652; IMP PMID:11879652
- srx-97 (7TM GPCR serpentine receptor class x (Srx) domain-containing protein): involved in, IMP (has input benzaldehyde) PMID:33397797
- odr-1 (guanylate cyclase): involved in, IMP PMID:10774726; IMP PMID:8348618

Genes annotated directly: involved in, IBA (164):
C03H5.7, C03H5.9, C06B3.1, C55A1.1, F10A3.12, F59A1.15, hot-2, hot-3, hot-4, hot-5, hot-8, hot-9, K05D4.9, K10C9.4, R10E8.5, str-1, str-101, str-102, str-103, str-106, str-108, str-109, str-111, str-112, str-113,
str-114, str-115, str-116, str-118, str-119, str-120, str-121, str-123, str-124, str-125, str-129, str-130, str-131, str-134, str-135, str-136, str-138, str-139, str-140, str-141, str-143, str-144, str-145, str-146, str-148,
str-149, str-150, str-151, str-153, str-154, str-155, str-156, str-158, str-159, str-160, str-161, str-162, str-163, str-164, str-165, str-166, str-168, str-169, str-170, str-171, str-172, str-173, str-174, str-175, str-177,
str-178, str-180, str-181, str-182, str-185, str-187, str-188, str-190, str-193, str-196, str-198, str-199, str-2, str-200, str-204, str-205, str-206, str-207, str-208, str-209, str-211, str-214, str-217, str-220, str-221,
str-222, str-225, str-226, str-227, str-228, str-229, str-230, str-231, str-232, str-233, str-236, str-238, str-240, str-243, str-244, str-245, str-246, str-247, str-248, str-249, str-250, str-252, str-253, str-254, str-255,
str-256, str-257, str-258, str-260, str-261, str-262, str-263, str-264, str-267, str-268, str-3, str-77, str-78, str-79, str-81, str-82, str-83, str-84, str-85, str-86, str-87, str-88, str-89, str-90, str-92,
str-93, str-94, str-96, str-97, str-99, T06C12.11, W08G11.5, Y19D10A.1, Y19D10A.2, Y37H2C.4, Y45G12C.10, Y45G12C.6, Y6E2A.1, Y9C9A.5

Further genes annotated to more specific terms (19):
- bbs-8 (Tetratricopeptide repeat protein 8)
- casy-1 (Calsyntenin C-terminal domain-containing protein;Secreted calsyntenin-1)
- daf-11 (Receptor-type guanylate cyclase daf-11;guanylate cyclase)
- daf-22 (Non-specific lipid-transfer protein-like 2)
- dcr-1 (Death-promoting deoxyribonuclease)
- egl-4 (cGMP-dependent protein kinase;cGMP-dependent protein kinase egl-4)
- elpc-1 (Elongator complex protein 1)
- elpc-3 (Elongator complex protein 3)
- fbf-1 (Fem-3 mRNA-binding factor 1)
- gpa-2 (Guanine nucleotide-binding protein alpha-2 subunit)
- hpl-2 (Chromobox protein homolog hpl-2)
- ins-6 (putative insulin-like peptide beta-type 5)
- ins-7 (Insulin-like peptide 7;putative insulin-like peptide beta-type 4)
- mut-7 (Exonuclease mut-7)
- nep-2 (Neprilysin-2)
- nrde-3 (Nuclear RNAi defective-3 protein)
- olrn-1 (G_PROTEIN_RECEP_F1_2 domain-containing protein)
- sra-11 (Serpentine receptor class alpha-11)
- ttx-3 (LIM/homeobox protein ttx-3)

GO term: olfactory behavior
The behavior of an organism in response to an odor.
Identifier: GO:0042048
Synonyms: behavioral response to scent; behavioral response to smell; behavioural response to odour; behavioural response to scent; behavioural response to smell; olfactory behaviour
Parent terms: is a chemosensory behavior
Child terms with annotated genes: olfactory learning (21)
